Transcription factor: ZNF292 (zinc finger protein 292)
Species: Homo sapiens
Database: ChEA3 tissue library, colon
Content: genes co-expressed with the factor in samples of this tissue

Co-expressed genes (300):
PHIP, ATAD2B, PHF3, BAZ2B, ARID2, ATRX, BLTP1, MYO9A, ZNF407, PTPN4, CENPC, ZNF148, ZNF654, LRBA, ZNF451, ZNF460, USP34, MGA, ALMS1, RNF169, BRWD1, MON2, RALGAPA1, VPS13C, VPS13A,
BIRC6, PBRM1, NHLRC2, ERCC6L2, SNX13, SCAPER, XRN1, CHD9, ANKRD26, SPICE1, VPS13B, ZNF644, SMG1P3, SYNE2, INO80D, DMXL1, SCAF8, RBM15, MKLN1, ZNF484, GPATCH2, PCM1, NF1, ZFYVE16, ZBED6,
PHC3, BDP1, CPLANE1, CEP350, CWF19L2, LTN1, SHPRH, UBR3, DIAPH2, SMG1, RICTOR, RAPGEF6, SMG1P1, RP11-225N10.3, HELZ, ASH1L, CEP290, ZNF800, MTR, ANKRD36C, PTAR1, LCORL, PRR14L, MYSM1, UBR5,
USP45, UBN2, ARAP2, DICER1, TTC21B, CAPN7, CRYBG3, GPR22, ZNF91, CEP295, ARHGAP5, SNAPC3, KDM5A, SMG1P5, STAU2, AC069063.2, GPATCH2L, ERCC6, TMEM14EP, AP000769.1, ZNF782, CCDC66, RP11-631M6.3, TUT4, PPP1R9A,
BPTF, N4BP2, DST, TNKS, ZNF721, FAM135A, RIF1, KMT2C, ANKRD12, DMXL2, JMJD1C, DOP1A, TBCK, AHI1, TBL1XR1, ZNF780B, SP3, ZNF417, SETX, TRPM7, NCOA2, INVS, RC3H1, ARID1B, PATJ,
ANKRD36B, RBM41, CNOT2, AC092881.1, RP11-162G10.1, SPG11, LRRTM2, RABGAP1L, KDM4C, NIPBL, ATR, LCOR, AC002543.2, TSGA10, RP11-174F8.1, UBR1, VPS8, BRAF, MED23, INSYN2A, NBAS, RP11-767L7.1, TAS2R43, ZNF141, ZZZ3,
BRD10, RP11-420K10.1, ATM, TNRC6B, BOD1L1, RFX3, FBXL4, ZFC3H1, VPS13D, ANKRD17, CCSER1, RO60, PDS5B, TMEM161B, HMBOX1, ESCO1, ANKRD36, PIGFP2, DHX36, CDKAL1, TRIM33, POLK, ERBIN, VCPIP1, ZDHHC21,
MBD5, MYCBP2, DPP8, GOLGB1, AKAP9, AC159540.14, FBXO38, EPC1, PTPRG, CHD1, PIKFYVE, SLK, BRWD3, WDFY3, REV1, NOTCH2NLA, PHF20L1, CHD2, NUFIP2, CCDC186, NBEAL1, LNPEP, NCOR1, MED13, PANK3,
N4BP2L2, CLASP2, POU5F1P5, CDC73, NEMF, GOLGA4, SLC4A7, NKTR, RB1CC1, VWA8, MLH3, CEP57L1, MACF1, MRE11, ATF7IP, RP11-1023L17.1, RP11-1264N5.1, DENND4C, USP24, SACK1B, TUT7, GS1-165B14.2, PRELID2, ZNF808, RABGAP1,
DNAJB14, CEP192, HERC1, CTD-2540L5.9, RP11-5N19.3, ZNF776, AFF4, RP11-506H20.2, TAS2R31, PURA, TAS2R30, TAS2R18P, VPS26BP1, SCAF11, RPS6KC1, UBE3A, AC026348.1, APC, METTL21AP1, WRN, SENP6, DCAF10, PGAP1, FGD4, EXOC6B,
RP11-18B3.2, STX17, TTN, ARID4A, AFG2A, KDM7A, SF3B1, BTBD7, WDR7, MSH3, CCDC18, REV3L, LARP1B, BTAF1, SECISBP2L, ARL5A, RP11-33B1.1, DGKH, CAMK2D, ZNF236, TAS2R63P, AC003989.4, POLI, MFSD1P1, AP004290.1,
CLOCK, ZBTB37, ZNF75BP, RP11-289A15.1, ASCC3, PSD3, FBXW7, ARID4B, DCUN1D1, SMCHD1, NBEA, SLC10A5, ZFX, RP11-210K20.6, OTUD4P1, RP11-568G11.4, PIK3C2A, SREK1, NEK1, PTBP2, SRMP2, ZMYM2, MIS18BP1, CHD6, CEP162
